# STRd D2 StrioMat Hybrid MSN, allen brain

Organism: Homo sapiens
Source: Human Reference Atlas ASCT+B tables
Organ: allen brain
References: https://doi.org/10.64898/2025.12.15.694502

Gene markers (3):
- POU6F2 (POU class 6 homeobox 2)
- DRD2 (dopamine receptor D2)
- AC132153.1

Located in: dorsal striatum
